signal transduction
Macaca mulatta, Gene Ontology annotations

The cellular process in which a signal is conveyed to trigger a change in the activity or state of a cell. Signal transduction begins with reception of a signal (e.g. a ligand binding to a receptor or receptor activation by a stimulus such as light), or for signal transduction in the absence of ligand, signal-withdrawal or the activity of a constitutively active receptor. Signal transduction ends with regulation of a downstream cellular process, e.g. regulation of transcription or regulation of a metabolic process. Signal transduction covers signaling from receptors located on the surface of the cell and signaling via molecules located within the cell. For signaling between cells, signal transduction is restricted to events at and within the receiving cell.

Identifier: GO:0007165
Parent terms: is a cellular process; is a regulation of cellular process; part of cell communication; part of signaling; part of cellular response to stimulus
Child terms with annotated genes: immune response-regulating signaling pathway (272); cell surface receptor signaling pathway (1452); G protein-coupled receptor signaling pathway (915); serotonin receptor signaling pathway (14); phototransduction (18); hormone-mediated signaling pathway (97); carbohydrate mediated signaling (3); signal transduction involved in regulation of gene expression (4); neuronal signal transduction (3); intracellular signal transduction (1247); signal transduction in absence of ligand (17); bile acid signaling pathway (4); lipoprotein particle mediated signaling (4); sphingolipid mediated signaling pathway (15); apoptotic signaling pathway (184); necroptotic signaling pathway (8); postsynaptic signal transduction (42); granzyme-mediated programmed cell death signaling pathway (5); ligand-gated ion channel signaling pathway (25)
Aspect: biological process
Further genes annotated only to more specific terms: 2212
Evidence codes: IBA biological aspect of ancestor; IEA electronic annotation; ISS sequence or structural similarity

Genes annotated directly (5):
- CHRNA7 (cholinergic receptor nicotinic alpha 7 subunit): involved in, IEA; ISS
- GAS6 (growth arrest specific 6): involved in, IEA; ISS
- LILRB1 (leukocyte immunoglobulin like receptor B1): involved in, ISS
- SOX9 (SRY-box transcription factor 9): involved in, IEA; ISS
- TGFB2 (transforming growth factor beta 2): involved in, ISS

Genes annotated directly: involved in, IEA (1096):
A0A1D5Q4A5, A0A1D5QVG6, A0A1D5RJZ6, A0A1I7Q488, A0A5F7Z919, A0A5F7Z9C8, A0A5F7ZAB3, A0A5F7ZAL9, A0A5F7ZG07, A0A5F7ZIF0, A0A5F7ZTW3, A0A5F7ZXW8, A0A5F8A8T6, A0A5F8A8V4, A0A5F8AGU4, A0A5F8AKY3, A0A5F8ALS8, ABI3BP, ABL1, ABL2, ABR, ACAP1, ACKR2, ACKR3, ACKR4,
ACKR5, ACVR1B, ACVR2B, ACVRL1, ADCY8, ADIPOQ, ADORA1, ADORA2A, ADORA2B, ADORA3, ADRA1A, ADRA1B, ADRA1D, ADRA2A, ADRA2B, ADRA2C, ADRB1, ADRB3, AFDN, AGGF1, AGTR1, AGTR2, AIMP1, AKAP9, AKT3,
AMBN, ANGPTL3, ANGPTL8, ANK1, ANK2, ANK3, ANKDD1A, ANKDD1B, APBB1IP, APLN, APLNR, ARAF, ARAP1, ARAP2, ARAP3, ARHGAP1, ARHGAP10, ARHGAP11A, ARHGAP12, ARHGAP15, ARHGAP17, ARHGAP18, ARHGAP19, ARHGAP20, ARHGAP21,
ARHGAP22, ARHGAP23, ARHGAP24, ARHGAP25, ARHGAP26, ARHGAP27, ARHGAP28, ARHGAP29, ARHGAP30, ARHGAP31, ARHGAP32, ARHGAP33, ARHGAP35, ARHGAP36, ARHGAP39, ARHGAP4, ARHGAP40, ARHGAP42, ARHGAP44, ARHGAP45, ARHGAP5, ARHGAP6, ARHGAP8, ARHGAP9, ARR3,
ARRB1, ARRB2, ATP2A1, AVPR1A, AVPR1B, AVPR2, BANK1, BCR, BDKRB2, BGLAP, BMP4, BMP8B, BMX, BRAF, C1QB, C1QC, C1QTNF12, C1QTNF2, C1QTNF5, C1QTNF7, C1QTNF8, C1QTNF9, C3AR1, C5AR1, C5AR2,
CALCOCO1, CARTPT, CCDC3, CCDC88A, CCDC88C, CCK, CCKAR, CCKBR, CCL1, CCR1, CCR10, CCR2, CCR3, CCR4, CCR5, CCR6, CCR7, CCR8, CCR9, CCRL2, CD274, CD34, CD40LG, CD79B, CD80,
CD86, CDKN1B, CDNF, CELSR3, CFC1, CGA, CGB8, CHN1, CHN2, CHRM1, CHRM2, CHRM3, CHRM4, CHRM5, CHRNA2, CHRNA3, CHRNB1, CHRNB2, CHRNB4, CLEC11A, CMKLR1, CNP, CNR1, CNR2, CORT,
CRADD, CRH, CRIPTO, CSF1, CSF2, CSH1, CSH2, CSH3, CSH4, CUL3, CUL5, CX3CR1, CXCR1, CXCR2, CXCR3, CXCR4, CXCR5, CXCR6, CYSLTR1, CYSLTR2, DAPK1, DEPDC1, DEPDC1B, DGKA, DGKB,
DGKD, DGKE, DGKG, DGKH, DGKI, DGKK, DGKQ, DGKZ, DIRAS1, DIRAS2, DIRAS3, DLC1, DRD1, DRD2, DRD3, DRD4, DRD5, DTHD1, DUSP22, ECE1, ECM1, EDARADD, EDNRA, EDNRB, EGFR,
EPO, ERAS, ERBB2, ERBB3, ERBB4, F2R, F2RL1, F2RL2, F2RL3, F6PM91, F6PNW7, F6SJW8, F6W2A6, F7EAF4, F7FTR7, F7GAL1, F7GI60, F7HJH1, FADD, FAM13A, FAM13B, FARP2, FAS, FBN1, FBN2,
FFAR1, FFAR2, FFAR4, FGF1, FGF10, FGF11, FGF12, FGF13, FGF14, FGF5, FGF9, FGL1, FKBP8, FLT1, FLT3LG, FNBP1, FNBP1L, FNDC1, FPR1, FPR2, FPR3, FSHR, GAL, GALR1, GALR2,
GALR3, GAST, GATA3, GDF1, GDF11, GDF7, GDF9, GDNF, GH1, GHRL, GHSR, GHV, GJA1, GMIP, GNA11, GNA12, GNA13, GNA14, GNA15, GNAI1, GNAI2, GNAI3, GNAL, GNAO1, GNAQ,
GNAT1, GNAT2, GNAT3, GNAZ, GNB1, GNB2, GNB3, GNB4, GNB5, GNRH1, GNRH2, GNRHR, GNRHR2, GPBAR1, GPNMB, GPR101, GPR119, GPR12, GPR132, GPR139, GPR141, GPR142, GPR146, GPR149, GPR15,
GPR150, GPR151, GPR152, GPR153, GPR157, GPR160, GPR161, GPR162, GPR17, GPR171, GPR173, GPR174, GPR176, GPR18, GPR183, GPR19, GPR20, GPR21, GPR22, GPR25, GPR26, GPR27, GPR3, GPR31, GPR33,
GPR34, GPR35, GPR37, GPR37L1, GPR4, GPR45, GPR50, GPR52, GPR55, GPR6, GPR61, GPR62, GPR63, GPR65, GPR68, GPR75, GPR78, GPR82, GPR83, GPR84, GPR85, GPR87, GPR88, GRB10, GRB14,
GRB7, GREM1, GREM2, GRK1, GRK2, GRK3, GRK5, GRK6, GRK7, GRPR, H9H2Q7, H9H333, H9H3U7, HAMP, HCAR1, HCRTR1, HCRTR2, HGF, HIF1A, HMGB1, HRAS, HRH1, HRH2, HRH3, HRH4,
HTR1A, HTR1B, HTR1D, HTR1E, HTR1F, HTR2A, HTR2B, HTR2C, HTR4, HTR5A, HTR6, HTR7, HTT, ICAM1, ICAM2, ICAM4, ICAM5, IFIH1, IFNA2, IFNB1, IFNE, IGF1, IGF2, IGFBP7, IGFBPL1,
IL10, IL16, IL17B, IL17C, IL17D, IL18R1, IL18RAP, IL1R1, IL1RAP, IL1RAPL1, IL1RAPL2, IL1RN, IL20, IL22, IL24, IL25, IL26, IL3, IL33, IL33R, IL36A, IL36R, IL36RN, IL5, IL7,
INHA, INHBA, INHBB, INHBC, INPP5B, INSL3, INSL4, INSL5, INSL6, IQGAP2, IRAK1, IRAK2, IRAK3, IRAK4, IRF7, IRS4, ITK, IZUMO1, JAK2, KAZALD1, KCNH7, KISS1R, KLRK1, KRAS, LAT,
LEP, LGR4, LGR5, LHB, LHCGR, LOC100423708, LOC100424541, LOC100425060, LOC100425229, LOC100425791, LOC100425929, LOC100426243, LOC100426495, LOC100426844, LOC100427103, LOC100427967, LOC100428218, LOC100429300, LOC100429367, LOC100429465, LOC100430416, LOC100430927, LOC106992372, LOC106992648, LOC106992789,
LOC106993230, LOC106993236, LOC106993357, LOC106993363, LOC106993371, LOC106993942, LOC106995331, LOC106995347, LOC106995615, LOC106995866, LOC106997573, LOC106997720, LOC106997833, LOC106998081, LOC106999319, LOC107000885, LOC114669832, LOC114672145, LOC114672148, LOC114673168, LOC114673169, LOC114675571, LOC114677618, LOC114679271, LOC694076,
LOC694135, LOC694289, LOC694341, LOC694380, LOC694466, LOC694505, LOC694543, LOC694600, LOC695014, LOC695187, LOC695321, LOC696462, LOC696485, LOC696703, LOC697422, LOC697549, LOC697706, LOC697921, LOC698499, LOC698781, LOC698909, LOC699060, LOC699289, LOC699564, LOC699926,
LOC702145, LOC702712, LOC702940, LOC703304, LOC703727, LOC705521, LOC705993, LOC706213, LOC706331, LOC706439, LOC706443, LOC706668, LOC706880, LOC707004, LOC707322, LOC707611, LOC707644, LOC708317, LOC708343, LOC708440, LOC708663, LOC708692, LOC708732, LOC709256, LOC709264,
LOC709324, LOC709401, LOC709651, LOC710167, LOC710506, LOC711810, LOC712235, LOC712843, LOC713108, LOC713323, LOC713474, LOC713982, LOC714689, LOC714875, LOC715023, LOC715199, LOC715342, LOC715627, LOC715628, LOC715653, LOC715976, LOC716444, LOC716482, LOC716890, LOC717274,
LOC717486, LOC717598, LOC718423, LOC718437, LOC718452, LOC719071, LOC719179, LOC719279, LOC719690, LOC719896, LOC719903, LOC719922, LOC719948, LOC719964, LOC719970, LOC720269, LOC721403, LOC721914, LOC722007, LOC723064, LOC735307, LPAR1, LPAR2, LPAR3, LPAR4,
LPAR5, LPAR6, LRP2, LRP8, LRPAP1, LRRD1, LRRK1, LRRK2, LSP1, LTB4R, LTB4R2, MANF, MAP2K5, MAP3K7, MAPK6, MAS1, MAVS, MC3R, MC4R, MC5R, MCHR1, MDK, METRN, METRNL, MFHAS1,
MIF, MLN, MLNR, MMRN2, MRAS, MRGPRD, MRGPRF, MRGPRG, MRGPRX1, MRGPRX4, MTNR1A, MYD88, MYO10, MYO9A, MYO9B, NADSYN1, NBL1, NCLN, NDNF, NECTIN2, NENF, NFAM1, NFKB1, NFKB2, NGFR,
NLK, NLRP1, NLRP6, NMBR, NMUR1, NMUR2, NOSTRIN, NPBWR1, NPFF, NPFFR1, NPFFR2, NPPC, NPSR1, NPY, NPY1R, NPY2R, NPY4R, NPY5R, NRAS, NRG2, NRG4, NSMAF, NTSR1, NTSR2, OCRL,
OPHN1, OPN1LW, OPN1MW, OPN1SW, OPN3, OPN4, OPN5, OPRD1, OPRK1, OPRL1, OPRM1, OR10A4, OR10A6, OR10A7, OR10G7, OR10G9, OR10P1, OR10Q1, OR12D2, OR12D3, OR13A1, OR13C8, OR14J1, OR2A1, OR2A2,
OR2A25, OR2AG2, OR2B3, OR2D3, OR2F1, OR2H2, OR2J3, OR2W1, OR2Y1, OR4A47, OR4D11, OR4D2, OR4D5, OR4D6, OR4D9, OR4E2, OR4F15, OR4F6, OR4K1, OR4K13, OR4K17, OR4K2, OR4K5, OR4M1, OR4N2,
OR4N4, OR4N5, OR4Q3, OR4S2, OR51A4, OR51B5, OR51E2, OR51G2, OR51M1, OR51S1, OR52I2, OR52M1, OR52N4, OR52W1, OR5AN1, OR5AP2, OR5D14, OR5F1, OR5I1, OR5K1, OR5L1, OR5M9, OR5V1, OR6C4, OR6M1,
OR6N1, OR6X1, OR7D4, OR8B4, OR8B8, OR8G5, OR8H3, OR8I2, OR8K1, OR9I1, OSGIN1, OSGIN2, OXER1, OXGR1, OXSR1, P2RX4, P2RY1, P2RY10, P2RY12, P2RY13, P2RY14, P2RY2, P2RY4, P2RY6, P2RY8,
PCNT, PDCD1LG2, PDE10A, PDE11A, PDE1A, PDE1B, PDE1C, PDE2A, PDE2A3, PDE3A, PDE3B, PDE4A, PDE4B, PDE4C, PDE4D, PDE5A, PDE6A, PDE6B, PDE6C, PDE7A, PDE7B, PDE8A, PDE8B, PDE9A, PDGFA,
PDGFB, PDGFC, PDGFD, PDGFRB, PECAM1, PEX11A, PGF, PIDD1, PIK3AP1, PIK3R1, PIK3R2, PKN1, PKN2, PKN3, PLCB1, PLCB2, PLCB3, PLCB4, PLCD1, PLCD3, PLCD4, PLCE1, PLCG1, PLCG2, PLCH1,
PLCH2, PLCL1, PLCL2, PLCXD2, PLCXD3, PLCZ1, PMCH, PPAN, PPP1R12A, PPP1R12B, PPP1R12C, PPP1R1A, PPP1R1B, PPP1R1C, PPP2R5A, PPP2R5B, PPP2R5C, PPP2R5D, PPP2R5E, PPY, PREX2, PRKCQ, PRL, PRLHR, PROKR1,
PROKR2, PTAFR, PTCH1, PTGDR, PTGDR2, PTGER1, PTGER2, PTGER3, PTGER4, PTGFR, PTGIR, PTHLH, PTN, PYY, QRFPR, RABEP1, RABEP2, RACGAP1, RADIL, RAF1, RALA, RALB, RALBP1, RALGDS, RANGAP1,
RAP1A, RAP1B, RAP2A, RAP2B, RAP2C, RAPGEF2, RAPGEF6, RAPH1, RASA1, RASSF1, RASSF10, RASSF7, RASSF8, RASSF9, REG1A, REG1B, REG3G, RETN, RETNLB, RGL1, RGL2, RGL3, RGMB, RGR, RGS1,
RGS12, RGS14, RHEB, RHEBL1, RHO, RHPN1, RHPN2, RIN1, RIN2, RIN3, RIPK1, RIT1, RIT2, RLN2, RLN3, ROCK1, ROCK2, ROR2, RPS6KB1, RPS6KB2, RRAS, RRAS2, RRH, RSU1, RTKN,
RTKN2, RXFP1, RXFP2, RXFP3, RXFP4, RYK, S1PR1, S1PR2, S1PR3, S1PR4, S1PR5, SAG, SARM1, SAV1, SCGB1A1, SH2B1, SH2B2, SH2B3, SH3BP1, SH3BP2, SHB, SHF, SIT1, SNX17, SNX27,
SOX8, SPARCL1, SPX, SRGAP1, SRGAP2, SRGAP3, SST, SSTR1, SSTR2, SSTR3, SSTR4, SSTR5, STAMBPL1, STARD13, STARD8, STAT1, STAT2, STAT3, STAT4, STAT5A, STAT5B, STAT6, STC1, STC2, STK3,
STK39, STK4, STUB1, SUCNR1, SUFU, SYDE1, SYDE2, TAAR1, TAAR2, TAAR3, TAAR4, TAAR5, TACR1, TACR2, TACR3, TAFA1, TAFA2, TAFA3, TAFA4, TAGAP, TAS2R3, TAS2R4, TAS2R9, TBXA2R, TENM1,
TENM2, TENM3, TENM4, TGFBR1, TGFBRAP1, THOC1, THPO, TIAM1, TIAM2, TICAM1, TICAM2, TIFA, TIFAB, TIMP1, TIRAP, TLR1, TLR10, TLR2, TLR3, TLR4, TLR5, TLR6, TLR7, TLR8, TLR9,
TMEM102, TMIGD3, TNFRSF10A, TNFRSF10B, TNFRSF11B, TNFRSF1A, TNFRSF21, TNFRSF25, TNFRSF8, TNFSF10, TNFSF12, TNFSF13, TNFSF13B, TNFSF18, TNFSF4, TNFSF8, TNFSF9, TNK2, TOLLIP, TRADD, TRAF1, TRAF2, TRAF3, TRAF4, TRAF5,
TRAF6, TRAIP, TRHR, TRIP10, TSHR, UCN, ULK1, UNC5A, UNC5B, UNC5C, UNC5CL, UNC5D, UTS2R, VEGFA, VEGFB, VGF, WNK1, WNK4, WNT11, XCR1, XPO7

Genes annotated directly: involved in, IBA (221):
A0A1D5QT62, A0A1D5RI02, A0A5F7Z9X7, A0A5F7ZPL9, A0A5F7ZQX1, A0A5F8A7I1, A0A5F8A8A4, AGRN, AKAP12, ANGPT4, ANXA1, BCL7B, BCL7C, BEX1, BEX3, CAMK1, CAMK1D, CAMK1G, CAMKV, CARD10, CARD14, CARD9, CASKIN1, CASKIN2, CBL,
CBLB, CBLC, CD2, CD244, CD300A, CD300C, CD300E, CD300H, CD300LG, CD48, CD58, CD69, CD84, CDC42, CDC7, CDK3, CDK4, CDK6, CEACAM1, CEACAM20, CEACAM4, CEACAM5, CEACAM7, CLEC1A, CNTNAP1,
CNTNAP2, CNTNAP4, CNTNAP5, CSNK1A1, CSNK1A1L, CSNK1E, CSNK1G1, CSNK1G2, CSNK1G3, CSPG4, DUSP1, DUSP10, DUSP15, DUSP16, DUSP2, DUSP4, DUSP5, DUSP6, DUSP7, DUSP8, DUSP9, EGFLAM, F6V1R9, F6V1S9, F7HDN1,
FAM3A, FAM3C, FAM3D, FCAMR, FCMR, GAB3, GAB4, GLDN, GRAP, GRAP2, IGSF1, ILKAP, IMPA2, KREMEN1, KREMEN2, LAMA4, LMBR1, LOC100429145, LOC696048, LOC704010, LOC708398, LOC711939, MAGI1, MAGI2, MAGI3,
MAP3K10, MAP3K11, MAP3K19, MAP3K21, MAP3K9, MOB2, MOB3A, MOB3B, MOB3C, MOS, MVP, MYLK2, MYLK4, MYOC, NDRG1, NDRG2, NDRG3, NDRG4, NPR3, NRXN1, NRXN2, NRXN3, OLFM1, OLFM2, OLFM3,
OLFM4, OLFML1, OLFML2A, OLFML2B, OSTF1, PDPN, PHKG1, PHKG2, PIGR, PILRA, PLPP3, PLPPR1, PLPPR2, PLPPR3, PLPPR4, PLPPR5, PNCK, PP2D1, PPM1E, PPM1F, PPM1G, PPM1L, PRKAB1, PRKAB2, PRKG1,
PRKG2, PTPN5, PTPN7, PTPN9, PTPRA, PTPRC, PTPRD, PTPRE, PTPRF, PTPRG, PTPRH, PTPRJ, PTPRR, PTPRS, PTPRT, PTPRU, PTPRZ1, RAC2, RASD1, RASD2, REG4, RHOBTB1, RHOBTB2, RHOD, RHOF,
RHOH, RHOJ, RHOQ, RHOU, RHOV, RIPK2, RND1, RND2, RND3, SACK1B, SACK1C, SACK1E, SACK1F, SACK1H, SAMD15, SFN, SLA, SLAMF1, SLAMF6, SLAMF7, SLAMF8, SLAMF9, STAM2, STK11, TAMALIN,
TARM1, TCP11, TCP11L1, TCP11L2, TM2D2, TM2D3, TREM2, TREML1, TRIP6, TSPEAR, TTBK1, TTBK2, UBQLN1, VRK1, VRK2, VRK3, VSTM1, YWHAB, YWHAE, YWHAG, YWHAQ

Genes annotated directly: involved in, IBA; IEA (40):
A0A1D5Q289, A0A1D5QEI1, A0A5F7ZIE0, A0A5F8A3M1, A0A5F8AEG2, CARD11, CCN1, CCN3, CCN4, CCN5, CCN6, CLEC1B, GAB2, LMBR1L, LOC114674081, LOC114674105, LOC114674167, LOC699905, LOC700277, LOC705325, LOC705681, LOC708042, LOC709025, LOC709157, LOC721435,
LOC721445, OR1F1, OR1I1, OR1M1, OR1Q1, OR1S1, OR2AT4, OR7C1, OR7C2, OR7E24, POMC, PTPRK, PTPRM, RASSF6, YWHAZ

Genes annotated directly: involved in, IEA; IBA (13):
- CCN2 (cellular communication network factor 2)
- GAB1 (GRB2 associated binding protein 1)
- GKAP1 (G kinase anchoring protein 1)
- IMPA1 (inositol monophosphatase 1)
- PLPP1 (phospholipid phosphatase 1)
- RASSF2 (Ras association domain family member 2)
- RASSF3 (Ras association domain family member 3)
- RASSF4 (Ras association domain family member 4)
- RASSF5 (Ras association domain family member 5)
- TAB1 (TGF-beta activated kinase 1 (MAP3K7) binding protein 1)
- TOM1 (target of myb1 membrane trafficking protein)
- TOM1L1 (target of myb1 like 1 membrane trafficking protein)
- TOM1L2 (target of myb1 like 2 membrane trafficking protein)
